Organism: Xenopus tropicalis
Source: Alliance of Genome Resources disease annotations
Evidence codes: IEA electronic annotation

Associated genes (10):
- vegfb (vascular endothelial growth factor B): implicated via orthology, IEA based on VEGFA (Hsa)
- sall1 (spalt-like transcription factor 1): implicated via orthology, IEA based on SALL1 (Hsa)
- pax2 (paired box 2): implicated via orthology, IEA based on PAX2 (Hsa)
- ezh2 (enhancer of zeste 2 polycomb repressive complex 2 subunit): implicated via orthology, IEA based on EZH2 (Hsa)
- bmi1 (BMI1 proto-oncogene, polycomb ring finger): implicated via orthology, IEA based on BMI1 (Hsa)
- wt1 (WT1 transcription factor): implicated via orthology, IEA based on WT1 (Hsa)
- tek (TEK receptor tyrosine kinase): implicated via orthology, IEA based on TEK (Hsa)
- vegfa (vascular endothelial growth factor A): implicated via orthology, IEA based on VEGFA (Hsa)
- suz12 (SUZ12, polycomb repressive complex 2 subunit): implicated via orthology, IEA based on SUZ12 (Hsa)
- six2 (SIX homeobox 2): implicated via orthology, IEA based on SIX2 (Hsa)

Disease: renal Wilms' tumor
Identifier: DOID:5176
Synonyms: kidney Wilms tumor; nonanaplastic renal Wilm's tumor; nonanaplastic renal Wilm's tumour; nonanaplastic renal Wilms tumor; renal Wilms' tumour
Parent terms: is a nephroblastoma
